GO term: GDP-fucose transmembrane transporter activity
Species: Arabidopsis thaliana
Database: Gene Ontology annotations
Description: Enables the transfer of a GDP-fucose from one side of a membrane to the other. GDP-fucose is a substance composed of fucose in glycosidic linkage with guanosine diphosphate.
Identifier: GO:0005457
Parent terms: is a purine nucleotide-sugar transmembrane transporter activity
Aspect: molecular function
Evidence codes: IDA direct assay; IMP mutant phenotype

Genes annotated directly (4):
- AT1G76670 (Nucleotide-sugar transporter family protein): enables, IDA PMID:15456736
- GONST4 (golgi nucleotide sugar transporter 4): enables, IDA PMID:27381418; IMP PMID:27381418
- AT1G77610 (EamA-like transporter family protein): enables, IDA PMID:15456736
- GONST1 (golgi nucleotide sugar transporter 1): enables, IDA PMID:23695979
